# WM1799

Organism: Homo sapiens
Source: Harmonizome dataset CCLE Cell Line Gene Expression Profiles
Set type: cell line
Association: gene-cell line associations by differential expression of gene across cell lines
Measurement: gene expression by microarray

cell line derived from skin (Cancer Cell Line Encyclopedia)

High expression (248):
GPR180, MESD, ZFP91, CHL1, CLRN1, PLA1A, CCDC140, TMTC2, MYO10, FBXL7, GLB1L, ITIH5, MOSPD2, LDHC, CA8, PRC1, SLC39A12, OMG, TMEM270, LRAT, CNP, LGI3, ZNF280A, KAT2B, GLIPR1,
TLNRD1, GHR, QDPR, TRIM51, ABL2, RHOQ, GPAT4, LINC00189, MMP16, EDNRB, FOLH1, MYO5A, IFT81, MUC7, INPP5F, CSPG4, HTN1, SYNM, PMP2, ATP6V1B2, AEN, RLBP1, MRPS11, SHC4, KCNJ13,
MYH10, PAX3, PDCD6, ADHFE1, OR5AK4P, IDI2-AS1, HTR1F, SEC11A, LHFPL2, VXN, LINC00326, LRRK2, SNX10, SPRED1, USP8, C3orf70, TGDS, BNC2, MICAL3, RNF175, BIN3, TRPM3, STK32B, CNTN6, PCDHGA10,
UBL3, MGC24103, SKIC8, ARNT2, SELENOS, KIF6, TAMALIN, BTBD1, MAG, SLC45A2, LINS1, CLASP1, SOX8, NT5DC3, H1-9P, AP1S2, FAM167B, TRPM1, LRRTM4, CLN5, NLGN1, TFAP2E, TYR, ABCB5, CATSPERT,
ETV5, FMNL2, MEF2A, DET1, ASAH1, LYST, ZNF197, B3GLCT, LINC00052, TEX41, SLC18A1, S100B, FMN2, IFT88, HPS1, CPN1, ALX1, LOXL4, PCDH7, SORCS1, SLC35F1, CHL1-AS2, DPY19L2, LONRF1, SECISBP2L,
MOSMO, KIAA0930, ANKS1A, FMN1, NHSL1, DNAJA4, TSPAN14, SSH1, LOC100506834, LRRC28, TRIM63, FLRT3, MTMR6, TBC1D4, HCCAT5, CASQ2, ART3, VPS41, SLC17A6, ROPN1, PIGF, ZNF106, YWHAH, COL11A1, LOC100505592,
SDCBP, PLAAT5, CAPN3, DCT, PTPRJ, SLAMF9, RHOJ, MLANA, TYRP1, CUBN, NIBAN1, SELENON, ICE1, HTN3, FAM91A1, MTUS1, TMEM67, HEY1, GPNMB, PMEL, GAPDHS, CDC73, EBF3, PLEKHH1, CORO2B,
TDRD7, EYA1, PIGH, LRGUK, ZNF536, COL19A1, ASB9, ASB11, MAP3K11, LINC02915, CDC16, HPSE2, LINC00327, LOC100507033, EXTL1, PRTG, NGFR, CITED1, ADAM23, NELL1, NCAM1, ANK2, KDR, MOXD1, ERLIN2,
MPZ, FRMD5, GPR143, RENBP, LOC285000, CCDC127, ABCB4, IFNGR2, LRRFIP2, SASH1, MIMS1, SH3BP5, C5orf22, PI15, EPB41L3, MCAM, ANKRD45, KCNN2, CERT1, GDNF, LOC100505498, PTPRZ1, CD63, ITPKB, ENDOD1,
OXCT1, HMCN1, RXRG, BCAP29, CRELD2, NEIL2, WFDC1, ZNF622, ITIH3, PCDHGB7, MOG, RELL1, STXBP6, DAAM2, OSTM1, MMP1, GNPTAB, RNF150, SYCP3, KCNJ10, TRPV4, VPS33B, FABP7

Low expression (264):
HAT1, TLK1, RNF113A, STAT1, CALY, HMCN2, ZNF37A, SERPINA10, TSPYL1, PLEKHN1, PCDHA5, IL4I1, LOC100506289, WDR97, RRAGA, COXFA4L2, DMP1, CC2D1A, PIERCE1, FBRS, CYSRT1, IL17RE, H1-2, GLS, ZER1,
LIPA, LHX5, SYT12, MINPP1, DAPK3, HAP1, CDH23, H2BC14, XAB2, TNFAIP8, H4C2, TPGS1, ING2, MIDN, EVX1, KLK9, TNFRSF18, H3C1, CHRNE, HTR7, KLHDC4, ATAD1, FAAH, FOXP3, IGHV4-31,
PHOSPHO1, WDR88, PET100, PSTK, FLT4, AWAT1, CACNA1I, GALNT9, TNNI2, ZNF444, SPTBN4, TSPYL4, PPP3CA-DT, C15orf62, U2AF1L4, TUT1, PITPNM3, TBKBP1, TAS2R9, TMEM259, AMHR2, PLXNA4, PNPLA5, CFAP96, COMP,
NFKBIA, METTL5, VWA7, RPS14, OTUD5, FIGLA, UBAC1, HEXD, CACNG4, PTPA, PTGES2, CIMIP2C, NOTUM, ATP11A, CNGB1, PRB3, ZMAT2, TRIM42, GLIS3-AS1, PROC, VSTM1, STPG2, SIAE, TNFRSF25, FCHO1,
ATXN7L3B, UPF1, MYH6, TTTY5, EFNA3, TLE5, PTEN, MEG3, NOC2L, BCL2L1, CNOT8, DPY30, EVI5L, SPATA31E1, IQSEC3, H2BW2, OR3A3, LRRC75B, ADRA2C, CTXN1, ARHGAP30, SGF29, ANP32CP, ZBTB7A, GPT,
KCNE1, HMHB1, LOC100506286, ADAMTSL2, NBPF3, ZNF865, XIRP2, C2CD4B, ACP1, UBE2DNL, JMY, NCR3, POU3F1, CDKN2AIP, LDB3, PROZ, SLC9A3, DNPEP, SH3BP5L, SIRT3, DYRK1B, CCL27, CEBPG, STAMBPL1, DAGLB,
STK16, XKR6, RPLP2, UBE2L6, MGAT5, CLSTN2, ZNF408, LOC100128164, LPCAT4, ABCC11, FOXP1, TREX2, CUX2, SF3B6, MGMT, BPIFC, ADORA2A, MAPK4, RAB6A, LOC100506107, USP39, RHPN1, FFAR4, HIP1R, CDCA7L,
APOA4, MAP2K7, NUMA1, POLL, USHBP1, FLT3LG, LOC100630918, GPR132, APOL2, ADGRB1, SMCO4, ADAMTS10, NMNAT3, KLK14, SOX1, PTH1R, GOLGA8A, ZBTB7B, ZNF787, PNMT, CYP11A1, TMEM184A, WNT7B, VTN, PAX8,
CLASRP, MRPS2, CAPN11, LOC728743, ADAM33, TRAPPC3, SLC1A5, LINC01554, PPP5C, COLQ, SH3GLB2, SNHG5, NAE1, MACROH2A1, IL38, ROCK1, MBD3L1, TSPAN16, TIFAB, CLDN9, GMFG, C19orf48P, TMIE, LOC339807, LENG9,
MAMDC4, VPREB1, CES1P1, PPIL6, ROM1, SRRM2, IFT172, JUND, OTUD7A, LRRN2, EID1, FBXL19, ARMC5, H2AC17, WDR75, EFCC1, TRAPPC11, LTA4H, TMEM161A, AGAP2, ELF4, UBXN1, LOC155060, MICAL2, SSPOP,
CPLX3, TMEM40, IYD, GLYR1, CIMIP4, ZNF366, SLC32A1, CHMP1A, LIM2, IKZF5, FAM47B, RNF151, KRT3, FNDC5
